Disease: Cranioectodermal dysplasia 5
Species: Homo sapiens
Database: Rat Genome Database disease ontology annotations
Description: A rare autosomal recessive ciliopathy characterized by dysmorphic features including sagittal craniosynostosis, dolichocephaly, frontal bossing, growth retardation, rhizomelic shortening of the upper and lower limbs, narrow thorax, and protuberant abdomen. Caused by homozygous or compound heterozygous mutation in the IFT140 gene on chromosome 16p13.
Identifier: DOID:9009335
Synonyms: CED5
Parent terms: is a cranioectodermal dysplasia
Evidence codes: IAGP association of genotype and phenotype

Genes annotated directly (1):
- IFT140 (intraflagellar transport 140): IAGP from OMIM; IAGP from ClinVar PMID:25741868; IAGP from ClinVar PMID:29688594
